Organism: Mus musculus
Source: Alliance of Genome Resources disease annotations
Evidence codes: IEA electronic annotation

Associated genes (1):
- Mecr (mitochondrial trans-2-enoyl-CoA reductase): implicated via orthology, IEA based on MECR (Hsa), Mecr (Dme)

Disease: childhood-onset dystonia with optic atrophy and basal ganglia abnormalities
A dystonia that is characterized by characterized by onset of involuntary movements in the first decade of life and that has material basis in homozygous or compound heterozygous mutation in the MECR gene on chromosome 1p35. Optic atrophy develops around the same time or slightly later.
Identifier: DOID:0081419
Synonyms: DYSTONIA 29, CHILDHOOD-ONSET; DYT29; DYTOABG; MECR-related neurologic disorder; MEPAN syndrome; mitochondrial enoyl CoA reductase protein-associated neurodegeneration
Parent terms: is a autosomal recessive disease; is a dystonia; is a optic atrophy; is a basal ganglia disease
